Organism: Homo sapiens
Source: Harmonizome dataset Pathway Commons Protein-Protein Interactions
Set type: interacting protein
Association: protein-protein associations from low-throughput or high-throughput protein-protein interaction data
Measurement: association by data aggregation

Genes (730):
AAAS, AARS1, ABCD1, ACLY, ACOT8, ACSL1, ACSL3, ACSL4, ACTB, ACTG1, ACTG2, ACTL6A, ACTN1, ACTN2, ACTN3, ACTN4, ADK, ADNP, AFG3L2, AGK, AGO1, AGO2, AGO3, AGO4, AGPAT5,
AGPS, AHCY, AHDC1, AIFM1, AIMP1, AKAP8L, ALAD, ALDH18A1, ALDH1L2, ALDH2, ALDH3A2, AP1B1, AP2B1, AP3B1, APEH, APMAP, ARF4, ARFGEF1, ARFGEF2, ARHGAP4, ARHGEF2, ARHGEF7, ARL8B, ATAD1, ATAD3A,
ATAD3B, ATAD3C, ATG7, ATL3, ATP1A1, ATP1A2, ATP1A3, ATP1A4, ATP1B3, ATP2A1, ATP2A2, ATP2A3, ATP2B1, ATP2B2, ATP2B3, ATP2B4, ATP4A, ATP5F1A, ATP5F1B, ATP5F1C, ATP5ME, ATP5PB, ATP5PO, ATP6V1A, ATP6V1B2,
ATP6V1H, ATR, ATXN1, ATXN10, AUP1, AURKB, B3GNT1, BABAM2, BAG6, BCAP31, BCL7A, BUB3, BZW2, C1QBP, CAD, CALU, CAMK2D, CAND1, CANX, CAP1, CAPN2, CAPRIN1, CAPZA1, CARD9, CARS1,
CAT, CBX1, CBX3, CBX5, CCNC, CCT2, CCT3, CCT5, CCT6A, CCT7, CCT8, CDC37, CDCA8, CDIPT, CDK19, CERS1, CHAF1A, CHAF1B, CHAMP1, CHI3L1, CIP2A, CKAP4, CLCC1, CLGN, CLNS1A,
CLPB, CLPTM1, CLPX, CLTC, CNOT10, CNOT11, CNOT3, COLGALT1, COMT, COPA, COPB1, COPB2, COPE, COPG1, COPG2, CORO7, COXFA4, CPSF6, CPT1A, CSDE1, CSE1L, CSTF1, CSTF3, CTPS1, CTPS2,
CUL3, CUL4A, CUL4B, CYB5R3, CYFIP1, CYFIP2, CYP51A1, CYRIA, CYRIB, DARS1, DBT, DCTN2, DDB1, DDOST, DDX20, DHCR24, DHCR7, DHRS7, DHRS7B, DHX15, DHX9, DICER1, DLST, DNAJA1, DNAJA2,
DNAJB11, DNAJB12, DNAJC9, DNM1, DNM1L, DNM2, DNM3, DOCK8, DPM1, DPYSL2, DSN1, DYNC1H1, DYNC1I2, DYNC1LI1, DYNC1LI2, EEF1A1, EEF1D, EEF1G, EEF2, EFTUD2, EGFR, EHMT1, EHMT2, EIF3B, EIF3D,
EIF3F, EIF3H, EIF3L, EIF4A1, EIF4A2, EIF4B, EIF4G1, EIF4G3, ELMO2, EMD, EPHX1, ERGIC3, ERLIN1, ERLIN2, ESYT1, ESYT2, EXOC5, FAF2, FANCD2, FAR1, FASN, FDFT1, FKBP8, FLNA, GALK1,
GARS1, GART, GCN1, GDPD1, GFPT1, GFPT2, GLUD1, GMPS, GNA12, GNA13, GNAI2, GNAI3, GNAL, GNAO1, GNAS, GNAT3, GNPAT, GOLGA2, GPAT4, GRK2, GRK3, GTF2F2, H2AC4, HACD3, HADHA,
HADHB, HARS1, HAT1, HAX1, HEATR1, HEATR3, HECTD1, HLA-C, HM13, HNF4A, HNRNPC, HNRNPD, HNRNPF, HNRNPH1, HNRNPM, HNRNPR, HSD17B12, HSP90AA1, HSP90AA2P, HSP90AA4P, HSP90AB1, HSP90AB2P, HSP90AB4P, HSP90B1, HSPA1B,
HSPA5, HSPA8, HSPA9, HSPD1, HUWE1, IARS1, IDH1, IDH2, IGF2BP1, IKBIP, IKBKB, IKBKG, ILKAP, IMMT, IMPDH2, INCENP, IPO4, IPO5, IPO7, IPO9, ITGB2, JAK1, KARS1, KCTD12, KHSRP,
KIF5A, KIF5B, KIF5C, KLC1, KLHDC2, KPNA2, KPNA3, KPNA4, KPNB1, KTN1, LANCL1, LARS1, LCP1, LETM1, LMAN2, LMBR1, LPCAT1, LPCAT2, LRIF1, LRPPRC, LRRC4, LRRC59, LRRC8C, M6PR, MAP7D3,
MAPK1, MARS1, MAU2, MAX, MCM2, MCM4, MCM6, MDN1, MED12, MED13, MED13L, MED14, MED15, MED16, MED17, MED20, MED23, MED24, MED25, MED26, MED27, MED29, MED4, MED8, MED9,
MIS12, MOGS, MON2, MSH2, MTA2, MTDH, MTX1, MYCBP, MYH9, MYO1E, MYO1F, NARF, NCAPG, NCKAP1L, NCLN, NCSTN, NDUFS1, NDUFS2, NDUFS3, NEK9, NIBAN1, NIPBL, NIPSNAP1, NLRX1, NOMO1,
NONO, NOP58, NRDC, NSDHL, NSF, NSL1, NUCLEOLIN, NUP107, NUP133, NUP153, NUP155, NUP160, NUP188, NUP205, NUP210, NUP214, NUP35, NUP37, NUP42, NUP43, NUP50, NUP54, NUP58, NUP62, NUP85,
NUP88, NUP93, NUP98, OGDH, OGDHL, OLA1, OPLAH, OSBPL8, OTOP2, OTUD4, OTULINL, OXA1L, PABPC1, PABPC3, PABPC4, PAICS, PCBP1, PCBP2, PDCD6IP, PDHA1, PDHB, PDIA6, PFKL, PFKP, PGAM5,
PGRMC1, PGRMC2, PHB2, PHGDH, PIKFYVE, PLAA, PLIN3, PLOD1, PLS1, PLS3, PMF1, POGK, POGZ, POLD1, POLR2A, POLR2B, POM121, PPA2, PPP1CA, PPP1CB, PPP1CC, PPP2CA, PPP2CB, PPP2R2A, PPP2R5A,
PPP2R5E, PPP6C, PPT1, PRDX1, PRKACA, PRKACB, PRKAG1, PRKAR2A, PRKCD, PRKDC, PRMT1, PRMT5, PRPF31, PRR14, PRR4, PSMC3, PSMC4, PSMC5, PSMC6, PSMD1, PSMD11, PSMD12, PSMD13, PSMD14, PSMD2,
PSMD3, PSMD6, PSMD7, PSPC1, PTGES2, PTGES3, PTK2B, PTOV1, PTPN1, PTS, PYCR2, QARS, QPCTL, RAB11A, RAB14, RAB2A, RAB4A, RAB5B, RAB5C, RAB6A, RAB7A, RAB8A, RAD23B, RAE1, RAI14,
RANBP2, RANGAP1, RARS1, RBAK, RBBP4, RBBP7, RBM10, RCN1, RCN2, RDH11, RDH13, RFC3, RLF, RNH1, RNPEP, RPL11, RPL12, RPL14, RPL23, RPL23A, RPL24, RPL26, RPL26L1, RPL27, RPL27A,
RPL3, RPL35, RPL38, RPL5, RPL8, RPLP0, RPN1, RPS10P5, RPS12, RPS18, RPS20, RPS25, RPS26, RPS27, RPS3A, RPS5, RPS6KA1, RPS6KA2, RPS6KA3, RPS9, RRM1, RTN4, RUVBL1, RUVBL2, SACM1L,
SART3, SCAI, SCAMP3, SCCPDH, SCFD1, SCFD2, SCO2, SCYL1, SDHA, SEC22B, SEC23B, SEC61A1, SEC63, SEH1L, SENP7, SERPINB8, SERPINH1, SF3A1, SFXN3, SGO1, SH3BP1, SLC1A5, SLC25A1, SLC25A10, SLC25A12,
SLC25A13, SLC25A22, SLC25A24, SLC25A3, SLC25A5, SLC25A6, SLC3A2, SLC7A5, SLC7A9, SMARCA2, SMARCA4, SMARCB1, SMC1A, SMC3, SNRPD2, SPAG5, SPIN1, SPTAN1, SPTBN1, SPTLC1, SPTLC2, SQOR, SRP19, SRP68, SRP72,
SRPRA, SRPRB, SSBP1, SSR4, STAT3, STK38, STT3A, STT3B, STXBP2, SUCLA2, SUN2, SURF4, SUV39H1, SUV39H2, SUZ12, SYNCRIP, TAB1, TAF1, TARBP2, TARS1, TBC1D15, TBCD, TECR, TFRC, TIMM50,
TM9SF4, TMED9, TMEM161A, TMEM33, TMPO, TMX1, TNFRSF1A, TNFRSF1B, TNPO1, TNPO2, TNRC6A, TNRC6B, TOMM70, TOR1AIP1, TPP1, TPR, TRADD, TRAFD1, TRAP1, TRIM21, TRIM28, TRIP13, TTI1, TUBA1A, TUBA1B,
TUBA1C, TUBAL3, TUBB, TUBB1, TUBB2A, TUBB3, TUBB4A, TUBB4B, TUBB8, TUFM, UBA1, UBA7, UBC, UBE3C, UNC45A, UQCRC2, USP15, VAC14, VARS1, VAT1, VCP, VDAC2, VPS35, WASHC5, WDR77,
WIZ, WRNIP1, XPO1, XPO4, XPO5, XPO7, XPOT, XRCC4, XRCC5, XRCC6, YBX1, YME1L1, YWHAB, YWHAE, YWHAG, YWHAQ, YWHAZ, ZFP1, ZFP82, ZMPSTE24, ZMYM3, ZNF124, ZNF195, ZNF227, ZNF250,
ZNF264, ZNF274, ZNF280D, ZNF302, ZNF324, ZNF324B, ZNF331, ZNF45, ZNF460, ZNF462, ZNF483, ZNF518A, ZNF552, ZNF566, ZNF568, ZNF569, ZNF585A, ZNF585B, ZNF620, ZNF625, ZNF649, ZNF688, ZNF689, ZNF724, ZNF747,
ZNF764, ZNF773, ZNF8, ZNF829, ZWILCH

Gene list: IPO8
importin 8. The importin-alpha/beta complex and the GTPase Ran mediate nuclear import of proteins with a classical nuclear localization signal. The protein encoded by this gene is a member of a class of approximately 20 potential Ran targets that share a sequence motif related to the Ran-binding site of importin-beta. This protein binds to the nuclear pore complex and, along with RanGTP and RANBP1, inhibits the GAP stimulation of the Ran GTPase. Alternatively spliced transcript variants encoding different isoforms have been found for this gene. [provided by RefSeq, Jul 2010] (NCBI Entrez Gene Database, 10526)
Link: http://www.ncbi.nlm.nih.gov/gene/10526
